Organism: Homo sapiens
Source: Harmonizome dataset GO Cellular Component Annotations 2025
Set type: cellular component
Association: gene-cellular component associations from curated gene annotations
Measurement: association by literature curation

Genes (125):
ABCB6 ANXA1 APP ARL8B ATP11B ATP13A3 ATP13A4 ATP7A ATP9A B2M BAIAP3 BOK CAV1 CD207 CD274 CD8B CDC50A CLIP3 CLN3 CMTM6 DAGLA DKK1 DNAJC13 DOP1B EEA1
EGFR EHD1 ENTREP1 EPHA4 EPHB1 FCGR1A FCMR FIG4 FZD5 GGA1 GGA2 GGA3 GRIA1 HFE HLA-A HLA-B HLA-C HLA-E HLA-F HLA-G IFITM3 INPP5F KCNH1 KIR2DL4 KREMEN2
LAMP5 LDLRAD4 LITAF LLGL1 LRP6 MARCHF1 MARCHF8 MON2 MTMR4 NEU3 NSG1 OR51E2 OSBPL6 PI4K2A PI4K2B PIKFYVE PLA2G4B PLA2G4E PLD3 PMEPA1 PNKD RAB14 RAB21 RAB31 RAB4A
RAB4B RAB5A RAB5B RAB5C RABEP1 RABGEF1 RUFY1 SLC30A10 SLC31A1 SLC35D3 SLC39A14 SLC5A7 SLC9A7 SNX1 SNX12 SNX20 SNX21 SNX3 SNX4 SNX5 SNX6 SNX8 SORL1 SPHK1 SYNDIG1
TBC1D3I TLR9 TMEM163 TMEM184A TMEM63A TMEM63B TMEM9B TPCN1 UBXN6 VAC14 VPS33B VTI1B WASHC1 WASHC2A WASHC2C WASHC3 WASHC4 WASHC5 WDR81 WDR91 WLS WNT3A ZFYVE16 ZFYVE28 ZFYVE9

Gene list: early endosome membrane
The lipid bilayer surrounding an early endosome. (Gene Ontology, GO_0031901)
Link: http://amigo.geneontology.org/amigo/term/GO:0031901
